Disease: XFE progeroid syndrome
Species: Caenorhabditis elegans
Database: Alliance of Genome Resources disease annotations
Description: A progeroid syndrome that is characterized by aged bird-like facies, lack of subcutaneous fat, dwarfism, cachexia and microcephaly and that has material basis in homozygous mutation in the ERCC4 gene on chromosome 16p13.
Identifier: DOID:0060590
Synonyms: XFEPS; XPF-ERCC1 Progeroid Syndrome
Parent terms: is a xeroderma pigmentosum; is a autosomal recessive disease; is a progeroid syndrome; is a Cockayne syndrome
Evidence codes: IEA electronic annotation

Associated genes (2):
- ercc-1 (ERCC1-like central domain-containing protein): implicated via orthology, IEA based on Ercc1 (Mmu)
- xpf-1 (DNA repair endonuclease XPF): implicated via orthology, IEA based on ERCC4 (Hsa)
